Set: BHLHE41
Species: Homo sapiens
Database: Harmonizome dataset JASPAR Predicted Human Transcription Factor Targets 2025
Description: basic helix-loop-helix family, member e41. This gene encodes a basic helix-loop-helix protein expressed in various tissues. The encoded protein can interact with ARNTL or compete for E-box binding sites in the promoter of PER1 and repress CLOCK/ARNTL's transactivation of PER1. This gene is believed to be involved in the control of circadian rhythm and cell differentiation. Defects in this gene are associated with the short sleep phenotype. [provided by RefSeq, Feb 2014] (NCBI Entrez Gene Database, 79365)
Link: https://ncbi.nlm.nih.gov/gene/79365
Set type: transcription factor
Association: target gene-transcription factor associations predicted using known transcription factor binding site motifs
Measurement: association by computational motif search

Genes (1672):
GET4, SLC39A13-AS1, TFDP3, NAPSA, H4C15, ZNF212, KRTAP2-2, IL3RA, CLCN7, PROC, GDNF, LAMP1, TRIM50, FKBP6, H3C13, ILF3, GTPBP6, SLC25A31, ENTHD1, CIART, TSNARE1, CDK5RAP3, TEX28, TKTL1, LRIG3,
HMGN1, TRIM74, PLEKHG4, MS4A5, H2AC11, MMACHC, NPIPB12, KRTAP2-3, CBFA2T2, NOSTRIN, CD300LF, FAM184B, COL26A1, PINX1, ZNF679, SGK3, ZG16, SRMS, BAX, RNASEK, DVL2, THAP8, WDR62, GALNS, XKR9,
LACTB2, HNRNPH2, PIP4P1, PPY, RRAGB, PCNX4, ATP7A, PGK1, CSTB, PNMA6A, MRPL43, LAMTOR5, DHDDS, USP48, SIRT2, OXA1L, TPSB2, MPC1L, LIMK1, WSB1, LONP1, SHMT1, CCL18, RBM18, NKIRAS1,
CCNYL1, HELT, FFAR2, CC2D1B, TTC24, BCL2L13, RNF138, CAPN8, SPDYE16, ARF6, PRR20E, PRSS38, EIF5AL1, HSFX1, CD22, SNRNP35, ENO1, RPEL1, GALP, VPS72, CYGB, PKN1, ISG15, KLF9, MYH7B,
CLCF1, HOOK1, RGS9BP, SDE2, FAM25G, NDUFAB1, PRTN3, ASNS, DDX18, CERS1, DOC2A, MYDGF, MAP4K2, ADGRE5, IZUMO2, NPIPB11, GMEB1, CADPS, SH3BP5, CTDP1, TAF4B, NHLRC1, FZR1, MEI1, SRGAP2,
FXYD2, UMOD, GOLGA8B, TMEM150B, ATP5MC1, ACOD1, RAB26, ZNG1A, CCL17, DIS3L2, GALNT15, IGF2R, MTHFR, HPS5, KAT5, GIGYF1, WASHC2A, WASHC2C, GLYR1, UBE2Q1, CUTA, SNRPA, MED28, AMDHD2, SYT12,
HEXA, VPS11, TUG1, MORC2, DHX35, NDUFAF1, ATP6V0D1, LAMTOR1, TOMT, FAM174C, RRAGC, IP6K1, PSME3, GTF2A1, FNIP1, PLD6, MRPL37, TMEM171, EPS8L2, MCM7, ALDH3B2, KDM6A, TBC1D17, WDR55, RNF227,
TESMIN, ATP6V1G1, KLRG1, TAF6L, TKTL2, DNPH1, BLOC1S3, GABARAPL1, CTSD, TERB1, CCDC169-SOHLH2, PPP1R1B, MAFG, EGFL7, GMPPB, IL32, MYOCOS, NSMCE2, WASHC5, TCN2, MRPL49, FAU, GIMAP5, SCARA3, NMRK2,
BOK, AMN1, MTMR9, CSP2, DYM, MRPL33, IL34, FAM47E-STBD1, KRTAP9-3, MRRF, LRFN4, SLC25A33, COLEC11, GTF3A, TEDC2, RAD23A, ZNF75A, SEC14L3, RNF7, ZAR1L, ZNF738, TNRC6A, SFTPA2, SYNJ2, CHID1,
TIGD7, TTLL4, CTSF, CPNE2, DCDC2, LRTM1, ARRDC5, SENP6, ZNRF2, KYAT1, OLAH, ZNF438, TSPAN32, NFILZ, ZNF429, NAGLU, GPRC6A, STC2, RPAP1, MTHFD1L, SULT1A4, COPS4, SULT1A3, BZW2, SYNE4,
LNX1, SGCA, IL9R, UBA52, GPRIN2, ZFY, SLC30A5, AFG1L, SLC13A3, TANK, DNASE1L3, TBCEL, LINC02854, CENPS-CORT, HRAS, HSF2, SLK, PRDX3, C1QC, HS3ST1, SH2D1A, PNMA5, GGA2, MED26, ADAMTS13,
PNLDC1, RAB11FIP2, RBSN, FAM114A2, MFAP3, BATF2, TLR2, CHGA, PPP2R3B, MAPRE1, SMYD3, DRAXIN, PLTP, NKX1-2, PTRH2, NFRKB, FANCG, VN1R5, ATP5F1D, ADCK1, LY6E, TJP3, SPTBN1, NDUFB8, TMEM156,
GRM1, PRNP, NUPR1, CCDC69, PEX11A, WDR93, CRB3, MOSPD1, PNMA3, RNASE7, KRT78, TMEM92, ACSM2A, GNG14, DHX34, COQ6, CEACAM20, YY2, DPRX, NPRL3, OR5C1, PLVAP, HMGXB4, GDAP1, KRTAP19-1,
SH2D1B, FN3K, GAGE12C, GAGE1, GAGE13, GAGE12H, GAGE12J, GAGE12D, GAGE12E, GAGE12F, GAGE12G, GAGE2E, GAGE2A, REG4, DHX36, SMIM47, PDPR, REXO2, ATAD1, MCCC2, TSPAN16, GPC2, AKR1B10, GPAA1, MTUS1,
ARMC1, HECA, NLRP4, PDPK1, NPIPA2, TM4SF20, FAM50B, CCT6B, CELA3A, LACRT, ZBTB37, CHAMP1, PRSS53, PDE8A, CENPE, SCYGR4, SOS1, MAP3K2, WDR5, CCDC22, MRPS35, PCDHA4, DRG2, SLC66A2, HCN2,
ANKRD42, CPLANE2, DNAH14, POLR2J3, SPMIP10, RRP1B, PHKG1, SCYGR7, HOOK2, SAA2, ADAP1, NLRP12, RFT1, S100A14, ARHGEF18, RNASE1, MICOS10, ZC3H15, NR1I3, ZNF260, AHCYL1, ARF4, ZNF586, N4BP1, NBPF6,
PER3, ADNP2, GPR160, COG3, MTHFD2L, BTF3L4, GOLGA6C, ARG2, UBTFL1, NRF1, PYDC1, H2BC4, RAB11FIP5, LILRA6, LPP, CD79A, RPH3A, SCYGR8, PCBP4, LIMS1, FEM1C, OR1I1, SLC19A1, G6PC3, LY9,
CIROZ, TEKT2, SEC31A, MSL3B, CUL4A, OR10H3, SLC38A1, NANOS3, N4BP3, RPP38, SIGLEC11, PDZD8, NPB, SNX22, ZNF511-PRAP1, HOMER2, UBE2Z, DHRS7B, KCNMB3, USP25, KCNF1, BRMS1L, ZCCHC12, ASDURF, STX1A,
KCNH8, GLP2R, GSG1L2, DCDC2C, SUPT20HL2, PICALM, CLCN6, ZFYVE26, ATG3, MCOLN1, TSR3, GNPTG, CCND3, SIRT1, UBE2B, CDKL3, UBAP2, AP5Z1, ATP6V1H, ZMYND12, GNS, TBC1D30, ARFGEF2, FOXRED2, TMEM116,
CHCT1, NEURL2, VPS33A, STMN1, NAT8, VXN, H2AB2, BEX3, HSPBAP1, SLC25A13, ZNF814, GMNN, PLBD2, CUL5, HABP4, AGTRAP, COA7, MRAS, BPIFB6, CREBRF, PIP4K2C, TMEM219, OLFM2, PSG8, ZMYM1,
KCNU1, ZNF207, JCAD, ATIC, CCDC154, SNRPC, RRAGD, DUSP12, WDR6, UVRAG, ZNF789, VAC14, SECTM1, ABCA9, DEPDC1, RMND1, DCPH1, SLC25A23, GHDC, CTAGE8, NIT1, PFDN2, TEC, TNS3, NAGPA,
ORAI1, MTM1, ZBED6, ZC3H11A, CENPP, CIPC, CCDC169, LMTK2, ATP5ME, MORC3, CACUL1, CNDP1, NFX1, DIP2B, PNPLA8, HOXB4, SUPV3L1, AGO3, ZFP57, GATA5, RCCD1, UNC13D, OPN1MW3, TMEM42, SLC23A1,
ARMCX5-GPRASP2, GNPDA1, MAX, BEND3, SLC61A1, CD248, SLFN14, PEX3, LRRC37A3, SPG21, PRMT3, VPS35, ORC6, DNAJC13, PES1, MPZ, DAG1, LHFPL7, CLPSL2, CATSPERD, ATXN3, NYAP1, MBTD1, SUMF1, HERPUD1,
ATP6V1D, NKAIN1, SPATA45, AGTR1, PWP1, SCLY, LYG2, RANGRF, TCEAL8, GPR15LG, GNL1, ETFBKMT, ACD, PLPP2, GRPEL2, ZNF575, OTUD1, EIF3B, SNX8, DAZAP1, ZZZ3, UBE2E1, DDX49, SPNS1, PPP1R3B,
ZSCAN10, APOC2, RPUSD4, SIRAL1, CCL3, MOGAT1, PSG3, PSG11, ALDH3B1, RHOD, UBE2D4, URGCP, RGS1, SNAI1, LZTS1, SCAMP5, F7, IL17C, TRAPPC5, PAGE5, PTEN, CYTH4, ZNF324, ZNF341, HABP2,
GHRHR, HUS1, CD70, CXCR6, MFF, UTP18, ARL2, BCOR, SLC12A8, IFRD2, HNRNPCL4, ZBTB2, TNFRSF1B, GOLGA6L2, DOK3, YBX1, RBMY1D, PRICKLE3, SCO2, SUV39H1, UBTD1, RRP15, VCX2, VCX3A, SMCR8,
ZNF707, DAPK2, SLC35E3, RNF8, GEMIN5, ACAP3, TMEM101, EGLN2, EIF2S1, OR11A1, BFSP2, UBA5, NINL, MMAB, MVK, KRTAP12-4, HMGA2, RYR1, PIK3R3, CSF2RB, ADM, PRSS36, LDAH, RFC4, TNFRSF6B,
MYL6B, BCL11B, FAM163B, MZB1, NFKBIB, JUN, SCYGR3, CEP15, CDK16, DDHD2, SMIM30, COL6A2, PTPRS, SWAP70, SRSF3, IRAG2, ARMCX1, OCEL1, NEUROD2, SET, GPNMB, GPHN, ZMAT3, FUT3, CCDC182,
PGRMC2, OLFML2A, ASXL2, CPLX3, RNFT2, WNT10A, NECAP2, GDPD3, DENND1A, GATA4, KRTAP13-2, KLHL7, YAP1, HGH1, USP36, REEP4, COX14, TDRD12, CETN1, TCEAL7, TMEM269, DPEP3, MUC5AC, CMIP, BMAL2,
TC2N, ZXDC, SELENOP, CCDC144A, GREM2, MCTS2, NANOS1, SOAT2, ZAN, LRRC37A2, SAR1B, SEC24A, BTC, MX2, ABCA2, LRRC3C, TESK2, NTMT2, HM13, GCSH, FRMD4A, PRPF19, ECD, GALNT12, LSM12,
ARHGAP30, MRLN, KCNJ6, PTDSS2, STAG3, CD55, NXF2, GPR37L1, ZNRF3, CDKL2, TMEM191C, SYNCRIP, TRMT112, PRDX5, ARHGEF11, MAP2K1, TIPIN, TAF10, TMEM214, DCAF4L2, KRTAP1-4, ZC3H4, C5AR2, DAZAP2, FSTL4,
CD93, APOBR, ZNF239, BDNF, HEATR3, SLC4A8, PSMG1, PPM1E, KLF6, DDX39A, NPM3, ANKRD33, SCAMP3, RND3, SKA3, MRPL57, GOLGA6L7, ANGPTL4, YTHDF1, ARL6IP1, PPIH, PFKL, ZNF527, MIPEP, TSPAN18,
WDR35, SCAPER, ALPP, ZNF565, MRPL45, POTEM, POTEH, OR2T34, MASP2, SKIDA1, LRRC9, FNIP2, FOLR2, ISOC2, FAM161B, WWOX, GHITM, NKX2-6, CHTF18, BRWD1, NELFCD, RPL7A, MED22, MX1, RFK,
SLC33A2, TAF1A, TRIM63, SPTLC1, KDM4C, MYBL2, FAM246A, SLC35H1, DIO3, PIGW, KLHL34, OR10H1, LDHD, TTC7A, ZNF416, ZIK1, MAPRE2, BRK1, ACAD9, FAM151B, ATP5IF1, ATP6V1E1, SLC6A16, HNRNPC, DDX19B,
AARS1, FBF1, TSPAN7, LRRC2, SNX29, ZER1, RAET1G, DUSP13B, DUSP13A, HBG2, EVL, CCDC43, CPSF6, FXYD1, CARHSP1, TMEM134, ACTR5, CKMT2, MBLAC1, OR1L8, HLA-DQA1, ITIH2, ST3GAL5, MAPK6, PNMA8A,
SUPT16H, SHCBP1, CCDC25, IKBKG, FHIT, BTN3A1, ZBTB24, PNPLA2, EEIG2, TBL1XR1, GPD1, DFFA, RLN1, RLN2, KRT36, HDAC11, MARCHF2, ANKHD1-EIF4EBP3, ANKHD1, MRGBP, COLEC10, CAMLG, SPZ1, PRPF38B, PRSS55,
MIX23, GNA13, IGFBP2, HNRNPA1L3, PRR5-ARHGAP8, PQBP1, ULK3, DNAJC5, STEAP4, TRHR, FBXO32, UQCR11, PIK3IP1, SEMA6D, TBX5, SAXO4, OR1R1, BEST4, CTSK, UPP1, SH2D6, NME4, SMIM19, ZCCHC8, PWWP3A,
UFC1, TXLNA, HLA-G, FAM216A, IL4, ARSL, ADAM30, THOC5, PSMB2, LILRB1, TNFRSF10C, CLSTN2, SERPINA2, RNASEH1, LILRA4, FHIP2B, XPOT, CDV3, CHMP2A, ICAM5, TSPAN1, TSPY10, TRIT1, PCDHA6, ACOT4,
IFITM2, SLC4A9, UQCRC1, MAP1LC3C, SYS1, APH1B, ARSF, KRTAP5-7, RERE, CDPF1, IL15RA, PAGE1, SLC9C2, PHF12, RMDN1, CPNE3, CEP295NL, DPEP1, CNEP1R1, HYLS1, SPEGNB, CALCOCO2, STX3, SLC30A6, BTNL8,
ZNF628, OR13C4, FXYD6-FXYD2, FBXO2, RGS12, TOR3A, KCNG1, EMCN, LRRC25, NACA, CLUH, CCDC80, CCN4, DNAJC2, CTSA, ZNF829, ZNF568, FAM90A1, SH3D19, FHIP1A, DOCK1, ARFGAP3, GPN3, ZNF382, GNAT2,
NOCT, RMI2, ZNF844, GTPBP2, MAD2L1BP, KLK5, ATP6AP1, GP1BA, CXCL11, MPP2, SSX5, RPL7L1, FAHD2B, PIDD1, CARNS1, NTAN1, CIDEA, UCHL1, ITIH1, RPL3L, PP2D1, NPTX2, NCBP1, TSTD2, RSPH9,
PRKAR1B, PNISR, CYP11B1, CDON, LAG3, KXD1, FOXN1, RNF207, LTF, PRAMEF26, CIAO1, TMEM127, PER1, PI16, CASS4, DUOX1, CLEC4C, SLC37A4, EMID1, SMARCD1, SYCP2L, HSFX2, JPH1, KRTAP5-11, AAAS,
RNF10, C1QTNF1, SPDYE6, AK8, ACOX3, MKRN1, MAF1, PAGR1, ARRDC1, XAGE1A, DBN1, SNX5, ZNF420, KRT72, CEBPB, CCDC197, HLA-E, ALLC, KLC3, HSH2D, IL21R, GZMM, SAP25, SNAPC2, EBLN1,
GPSM1, CSNK1E, AZIN1, PRAMEF9, LDHA, DDIT3, ZNF723, DNAJC18, GABPB2, CDC42SE1, ACTL8, CYP1A2, HSD17B1, ZNF534, NUP50, ABCC1, GEMIN8, CBLL2, CLDN14, RRP7A, PLIN5, TTR, CHRNA4, FAM131C, TNR,
ATCAY, TEX51, BRIX1, TAGLN2, RAB40C, TBC1D28, AGA, RPS9, PTCRA, PNKD, ORAI2, TSC22D2, SPPL2B, LSM7, KLHL31, DHX40, OCM2, TXN2, AP5S1, H2BK1, GALNTL6, GADD45GIP1, NRBP1, CLSTN3, SERPINF1,
POLA1, ZNF551, CST7, HTATIP2, SLC38A3, ECSIT, MUC3B, RUNDC3A, ADPRM, FAM3B, GGTLC2, LTBP4, ZNF418, GSTCD, KIF3B, PLCG2, IPCEF1, SLMAP, RNF186, FCRLB, IFRD1, TFR2, RITA1, THUMPD3, ZBTB35,
IFI35, CPSF2, TMEM184C, SACK1F, ZBTB34, ZNF730, MCPH1, TACC2, ADAT1, PAGE2, DDX10, DGKA, FICD, POLG2, KRT75, BRIP1, GLOD5, CXCR1, GTPBP3, ANO8, LPIN3, ITGBL1, EZHIP, FADS6, TLK2,
SH2D5, FAM89B, UBA6, XRCC1, MBD3L5, IRGC, RPS19, NLRP7, CTDSPL, PRDM15, ZNF584, TNFRSF10D, ABCF1, TRA2A, FOS, SLC25A10, SH2D3C, PKMYT1, SPATA46, PTPRU, PSMD2, DOCK11, TPT1, CLTB, ZNF69,
TIMM50, MUC20, ZNF213, IDI2, NEDD1, PLA2G3, TRIM2, EPB41L1, TLCD3B, TMC1, CYP2U1, MATK, AZU1, OPN3, TBC1D32, HSD17B13, RPS6KA1, ZSWIM1, BCAS2, RPL15, ZNF441, CRKL, ACADSB, IKZF5, ERC2,
ZNF124, OR2T5, SLC46A1, PDE4C, SH2B2, PPP1R27, RETN, ZNF660, SIRT4, GIN1, PRAMEF6, ATOH1, KCNJ2, IPO7, AURKC, DOT1L, PHOSPHO2, KLHL23, CFAP210, TAC4, MINDY2, RSPH10B, ATP9B, KRT39, PBX1,
RPA4, LNC-LBCS, RPS21, FAM110A, CDY1B, STK25, KCNK16, FAM169A, PMPCB, CCL3L3, ZZEF1, SLC35C1, ZBTB45, CFLAR, LOC112694756, ZFYVE16, SCYGR1, SNRPD2, CGB2, PSMB4, PRR5L, DEF6, VASP, TGFB2, HIP1R,
MISP3, TRIM56, SSX1, CATIP, G3BP2, PLCH2, AKIRIN1, SYNDIG1, GBE1, NENF, CATSPERQ, B3GALT1, ERLIN2, TAF6, COX6C, CHD9NB, RRAD, BMERB1, POT1, ABCE1, NFKBIZ, CORT, TMEM102, SYT16, METTL13,
SETMAR, VHLL, DOCK6, KDM4B, PLAGL1, MT1G, OR2A2, CTSL, ARHGEF39, RANBP2, SPMAP2, ARPC1B, TRIM22, TM4SF19, OR10G3, RCBTB2, GPR155, ZBTB12, SERPINA10, TCF7, SYNE2, BANF2, STT3A, NDUFAF3, MOB3A,
NFAT5, EXTL3, SPDYE4, TLCD4-RWDD3, IQCN, RRM2, PCDHGA8, CCDC124, CNN2, TUBA4A, HPD, SCGB2A2, ACVR2B, CEP295, KIF15, NCR3, PDZD7, MLH3, YME1L1, CES4A, ZNF57, TMEM265, ST3GAL4, RASGEF1B, CSRP1,
RASD2, NAT10, ZNF813, SACK1D, RAMP2, WFS1, SIRPD, ELF4, FRA10AC1, INS-IGF2, INS, ARL6IP4, NLRP14, ZNF214, SCNN1G, IFNK, SLC25A19, RPL22, MARVELD3, CA7, LIMS2, RIDA, DYNLT2B, SMIM38, SLC7A5,
ALPK3, SLC27A2, RNF157, NLRP2, PGAM5, H1-8, H2AC19, RARS1, MRI1, RAMAC, CDCA7L, IYD, LARP1, PTGES, LSM10, TARDBP, SLC2A9, IGFN1, VWA8, DESI2, WDR77, PNMA6E, RAD51, CXCL17, ADRB3,
UBP1, WDR73, RAB2A, USP2, IKZF4, THADA, SIRAL2, UNC5A, PAGE2B, MAG, EPPK1, IFT81, MBD4, OTOS, LSP1, KCNJ5, CCNI, KLHL32, SAYSD1, LILRB5, CLTRN, TBC1D24, MPST, SIGLEC7, ABL1,
FAM9A, MTMR14, POU2F2, PPP2R2D, NUP133, JAK1, F2RL3, LY6G6C, NKX6-3, CSRP2, ZNF296, TMEM123, GPR85, CLDN25, NICOL1, STPG1, NOM1, LARGE2, ARC, MIEF2, ADRA1A, OAZ2, GPR143, SHROOM2, DDOST,
SNTB2, SCNN1B, USP3, RUBCNL, CFAP276, USP9Y, COLGALT1, HSD17B4, NAALADL1, ABHD18, MRPS18B, EMC4, NODAL, CPA4, IRS2, GRM4, SLC25A21, KIF25, ZNF114, RSBN1L, EXD1, CHORDC1, SLC9A7, MPC1, CCNC,
H3C7, KIF1C-AS1, EPRS1, SBK3, ATMIN, EBNA1BP2, CPXM2, MLF1, PCDHGA5, PCBP3, EXPH5, ZNF324B, FAM20A, DEAF1, ZNF511, SLC25A30, TTYH3, FARP1, CT45A8, CAMK2A, DEFA4, PSD4, LY6D, SLCO4A1, GGTLC1,
NRAS, FLNA, MAB21L4, TYR, SPATA17, FOSB, CNKSR3, SPMIP6, FNDC11, CPO, ERAP1, AARSD1, GFRA4, RASSF3, DCLRE1B, PROS1, ARL13B, GKN1, SCARF1, OR10Z1, RECK, CHI3L1, FLOT2, GAA, PLD3,
ITGA7, BLOC1S1, SBNO1, MARCHF8, SGO1, PHF20L1, WWP2, TAF8, TDG, UQCC6, NUP188, SLC35B2, EIF4G1, DOLK, ARHGAP12, GATD1, TEX12, MAPK3, PPCS, OSGEP, SPPL3, TULP4, LPIN2, DNAJC16, RIMOC1,
SYNRG, ZC3H18, ARMCX6, LIN52, TRIM55, SLC35F6, CENPA, COMMD9, USP9X, EME1, MRPL41, ZNF507, DNAJC8, CHAF1A, FMR1, COX7B2, HSDL1, DNAAF1, VN1R2, HELQ, MRPS18C, ATP2B1, BRDT, PIAS4, LRRC58,
SPINK9, ZNF367, HACL2, MTCH1, PSTPIP1, COMMD3-BMI1, KCNE4, AIDA, SLC25A32, ACOX1, PRDM1, COMMD8, SLC8B1, CDK7, GNB2, UGT1A1, VPS16, FOXM1, TULP3, RENBP, FKBP5, HOXA11, BEX2, DGCR6L, GIGYF2,
KHSRP, CHMP4B, TRPM7, NSUN7, KATNAL2, TTC29, CHMP5, SCRN1, ZNF74, RELB, AQP5, TRMO, E2F6, SSTR1, PRMT9, CBX6, SLC25A12, METAP1D, PEPD, CSF3, PVRIG, CEP162, NPIPA6, OSBPL1A, CD2BP2,
NPTN, YBX2, MTLN, ABCB8, IST1, ISLR2, RSPRY1, RAB21, PSME3IP1, HS1BP3, COL9A1, TRUB2, ZBTB4, POLR2A, MTCH2, GTF2H1, MTDH, AFF4, TMEM108, RC3H2, MSANTD1, PRKCE, CEP95, TRIM8, KLF15,
STX6, HPS1, PLEKHG2, CEP63, FAM117A, KAT7, PMVK, GAREM2, NRBF2, DUSP8, UTRN, YTHDC1, ATP6V1C1, LGALSL, H2AB1, GZF1, SYT13, RTF1, TCEAL6, AVL9, TEX10, VPS26C
